Organism: Mus musculus
Source: CellMarker 2.0
Tissue: Breast
Condition: Triple-negative breast cancer

Marker genes (4):
- cytokeratin 14: experiment (PMID 32822867)
- N-cadherin: experiment (PMID 32822867)
- Ptgs2 (prostaglandin-endoperoxide synthase 2): reported as Cox-2; experiment (PMID 32822867)
- vimentin: experiment (PMID 32822867)

Cell type: Cancer cell, Breast, Triple-negative breast cancer
Cell Ontology: CL:0001064
Papers: Acetylshikonin isolated from Lithospermum erythrorhizon roots inhibits dihydrofolate reductase and hampers autochthonous mammary carcinogenesis in Δ16HER2 transgenic mice. Pharmacological research 2020 (PMID 32822867)
